# chondroitin sulfate proteoglycan catabolic process

Organism: Caenorhabditis elegans
Source: Gene Ontology annotations
Aspect: biological process
Evidence codes: IDA direct assay

The chemical reactions and pathways resulting in the breakdown of chondroitin sulfate proteoglycans, which consist of a core protein linked to a chondroitin sulfate glycosaminoglycan. The chondroitin sulfate chain is composed of the repeating disaccharide unit beta-(1,4)-D-glucuronic acid-beta-(1,3)-N-acetyl-D-galactosamine, the latter of which can be O-sulfated.

Genes annotated directly (1):
- chhy-1 (Chondroitin hydrolase): involved in, IDA PMID:18390555

Identifier: GO:0030207
Synonyms: chondroitin sulfate breakdown; chondroitin sulfate catabolism; chondroitin sulfate degradation; chondroitin sulphate catabolic process; chondroitin sulphate catabolism
Parent terms: is a proteoglycan catabolic process; is a chondroitin sulfate proteoglycan metabolic process
